Relations of Homo sapiens PMS2P3 in curated interaction databases, through Pathway Commons

PMS2P3 interacts with BRCA1 (IntAct) [PMID 29656893].